Organism: Danio rerio
Source: FishEnrichr library GO Biological Process GeneRIF Predicted zscore
Set type: genes predicted for the term from their co-expression with genes already linked to it

Genes (71):
ccndx chrd efemp2a serpinh1b hes6 znfl1 cep131 ndr2 pax3a fgf8a igf2bp1 dpy30 nkx2.7 crabp2b fzd7a cdx4 lamb1a zbtb16a cyp2aa9 pax6b tbx16l her1 lama1 prickle1a nxt2
hs2st1a sulf1 foxe3 dld selenoh hes3 wnt5b nop10 cad hspb1 nog1 slc4a3 cdkn1ca frem1b alcamb her8a tfap2c gli2a lft1 kif7 hoxb1a myf5 pax3b msgn1 snai1b
ripply1 hoxc9a ppp3ca olig4 dmrta2 hoxd4a cers2b otx2a gli1 wnt3a cdx1a sox21a unc5b meox1 smo tcf3a gar1 utp25 gli2b dand5 mespba

Set: gonad morphogenesis (GO:0035262)
